Disease: EEM syndrome
Species: Homo sapiens
Database: Orphanet rare diseases and associated genes
Description: A rare ectodermal dysplasia syndrome characterized by the association of ectodermal dysplasia (with hypotrichosis affecting scalp hair, eyebrows, and eyelashes, and partial anodontia), ectrodactyly, and macular dystrophy (appearing as a central geographic atrophy of the retinal pigment epithelium and choriocapillary layer of the macular area with coarse hyperpigmentations and sparing of the larger choroidal vessels). Variable additional limb defects (including absence deformities, polydactyly, syndactyly, or camptodactyly) have also been described, the hands often being more severely affected than the feet.
Identifier: ORPHA:1897
Parent terms: is a Ectrodactyly with and without other manifestations; is a Ectodermal dysplasia syndrome; is a Rare disorder with progressive predominantly macular disorder as a major feature

Associated genes (1):
- CDH3 (cadherin 3): disease-causing germline mutation(s), PMID:15805154 PMID:22140374
